Organism: Homo sapiens
Source: miEAA, GO Annotations indirect mature

microRNAs (113):
hsa-miR-153-3p, hsa-miR-3973, hsa-miR-92b-3p, hsa-miR-3934-5p, hsa-miR-129-5p, hsa-miR-552-3p, hsa-miR-4699-3p, hsa-miR-125b-5p, hsa-miR-7-5p, hsa-miR-4480, hsa-miR-7702, hsa-miR-486-3p, hsa-miR-548aj-5p, hsa-miR-3662, hsa-miR-124-5p, hsa-miR-202-5p, hsa-miR-4650-3p, hsa-miR-1227-5p, hsa-miR-4516, hsa-miR-764, hsa-miR-3646, hsa-miR-124-3p, hsa-miR-6880-5p, hsa-miR-1298-5p, hsa-let-7b-5p,
hsa-miR-3927-3p, hsa-miR-148b-3p, hsa-miR-4260, hsa-miR-548c-3p, hsa-miR-6831-5p, hsa-miR-4694-3p, hsa-miR-125a-3p, hsa-miR-149-5p, hsa-miR-337-3p, hsa-miR-19b-3p, hsa-miR-4762-3p, hsa-miR-30a-5p, hsa-miR-4776-3p, hsa-miR-4773, hsa-miR-21-5p, hsa-miR-1264, hsa-miR-379-3p, hsa-miR-548g-5p, hsa-miR-32-5p, hsa-miR-7110-5p, hsa-miR-17-5p, hsa-miR-217-5p, hsa-miR-324-3p, hsa-miR-4531, hsa-miR-4704-3p,
hsa-miR-6077, hsa-miR-944, hsa-miR-539-5p, hsa-miR-411-3p, hsa-miR-148a-3p, hsa-miR-34a-5p, hsa-miR-4463, hsa-miR-3919, hsa-miR-513b-5p, hsa-miR-4276, hsa-miR-5703, hsa-miR-152-3p, hsa-miR-2681-5p, hsa-miR-301b-3p, hsa-miR-6747-5p, hsa-miR-92a-3p, hsa-miR-6752-5p, hsa-miR-4761-5p, hsa-miR-192-3p, hsa-miR-3192-3p, hsa-miR-101-3p, hsa-miR-196a-5p, hsa-miR-376c-3p, hsa-miR-6803-5p, hsa-miR-6504-3p,
hsa-miR-1468-3p, hsa-miR-656-5p, hsa-miR-20a-3p, hsa-miR-548f-5p, hsa-miR-4434, hsa-miR-10b-5p, hsa-miR-520h, hsa-miR-4295, hsa-miR-6842-5p, hsa-miR-374a-5p, hsa-miR-4756-3p, hsa-miR-5186, hsa-miR-3185, hsa-miR-454-3p, hsa-miR-194-5p, hsa-miR-151a-3p, hsa-miR-609, hsa-miR-6835-5p, hsa-miR-140-5p, hsa-miR-6890-3p, hsa-miR-212-3p, hsa-miR-6751-5p, hsa-miR-545-3p, hsa-miR-132-3p, hsa-miR-548aw,
hsa-miR-3666, hsa-miR-301a-3p, hsa-miR-221-3p, hsa-miR-19a-3p, hsa-miR-130b-3p, hsa-miR-6807-3p, hsa-miR-561-3p, hsa-miR-448, hsa-miR-4499, hsa-miR-130a-3p, hsa-miR-520g-3p, hsa-miR-4795-5p, hsa-miR-548x-5p

microRNA set: dendritic spine neck (GO:0044326)
